Organism: Arabidopsis thaliana
Source: Gene Ontology annotations
Aspect: biological process
Evidence codes: IBA biological aspect of ancestor; IDA direct assay; IEA electronic annotation; IGI genetic interaction; IMP mutant phenotype; ISS sequence or structural similarity; TAS traceable author statement

Genes annotated directly (14):
- AT1G73600 (S-adenosyl-L-methionine-dependent methyltransferases superfamily protein): acts upstream of or within, IMP PMID:29777000
- AT3G61680 (alpha/beta-Hydrolases superfamily protein): acts upstream of or within, IMP PMID:28687655 | involved in, IBA
- DGAT2 (diacylglycerol acyltransferase family): acts upstream of or within, IDA PMID:23770095 | involved in, IBA; IEA
- DGAT3 (diacylglycerol acyltransferase): acts upstream of or within, IMP PMID:22760209 | involved in, IEA
- GPAT9 (glycerol-3-phosphate acyltransferase 9): acts upstream of or within, IMP PMID:26586834; ISS PMID:16449762 | involved in, IDA PMID:27325892; IEA
- HB2 (hemoglobin 2): acts upstream of or within, IMP PMID:21205621
- LPLAT1 (MBOAT (membrane bound O-acyl transferase) family protein): acts upstream of or within, IGI with LPLAT2 PMID:22932756 | involved in, IBA; IEA
- LPLAT2 (MBOAT (membrane bound O-acyl transferase) family protein): acts upstream of or within, IGI with LPLAT1 PMID:22932756 | involved in, IBA; IEA
- OST1 (Protein kinase superfamily protein): acts upstream of or within, IMP PMID:20200070
- PDAT (phospholipid:diacylglycerol acyltransferase): acts upstream of or within, IGI with ABCI14 PMID:24118513 | involved in, IEA
- PES1 (Esterase/lipase/thioesterase family protein): acts upstream of or within, IGI with PES2 PMID:22623494 | involved in, IEA
- PES2 (Esterase/lipase/thioesterase family protein): acts upstream of or within, IGI with PES1 PMID:22623494 | involved in, IEA
- TAG1 (membrane bound O-acyl transferase (MBOAT) family protein): acts upstream of or within, TAS PMID:10601854; IMP PMID:11402213; TAS PMID:12114588; IDA PMID:23770095 | involved in, IEA; IBA
- WRI1 (Integrase-type DNA-binding superfamily protein): acts upstream of or within, IMP PMID:15500472; IMP PMID:23922666

Genes annotated directly: involved in, IEA (5):
- AT1G57600 (MBOAT (membrane bound O-acyl transferase) family protein)
- AT5G41130 (Esterase/lipase/thioesterase family protein)
- AT3G26820 (Esterase/lipase/thioesterase family protein)
- AT5G41120 (Esterase/lipase/thioesterase family protein)
- AT3G02030 (transferase)

Genes annotated directly: involved in, IBA; IEA (11):
AT5G12420, AT3G49190, WSD1, AT5G53380, AT2G38995, AT3G49210, AT5G16350, AT1G72110, AT5G22490, FOP1, AT3G49200

GO term: triglyceride biosynthetic process
The chemical reactions and pathways resulting in the formation of a triglyceride, any triester of glycerol.
Identifier: GO:0019432
Synonyms: triacylglycerol biosynthesis; triacylglycerol biosynthetic process; triglyceride anabolism; triglyceride biosynthesis; triglyceride formation; triglyceride synthesis
Parent terms: is a triglyceride metabolic process; is a acylglycerol biosynthetic process
